# general adaptation syndrome, behavioral process

Organism: Macaca mulatta
Source: Gene Ontology annotations
Aspect: biological process
Evidence codes: ISS sequence or structural similarity

The set of behavioral processes that occur as part of the general adaptation syndrome, the response of the body to a strong, stressful stimulus.

Genes annotated directly (1):
- CRHR1 (corticotropin releasing hormone receptor 1): involved in, ISS

Identifier: GO:0051867
Synonyms: behavioral process during general adaptation syndrome; behavioral response during general adaptation syndrome; behavioural process during general adaptation syndrome; behavioural response during general adaptation syndrome; general adaptation syndrome, behavioral response; general adaptation syndrome, behavioural process
Parent terms: is a behavior; part of general adaptation syndrome
